membranous glomerulonephritis
Homo sapiens, Harmonizome dataset DISEASES Text-mining Gene-Disease Association Evidence Scores

Set type: disease
Association: gene-disease associations from automated text-mining of biomedical literature
Measurement: association by text-mining

Genes (159):
PLA2R1, LRP2, PLA2G1B, CD79A, ALB, SPG7, NPHS1, SYNPO, MME, ACE, HLA-DQA1, HLA-DQA2, LYZ, NPHS2, MPV17, HBE1, FBXL20, FN1, HLA-DRB1, COX5A, GZF1, TINAG, SDC2, C3, GCA,
UBC, FCGRT, RPS27A, B2M, RARA, MPO, ACTN4, SERPINB8, UBB, PTPRU, POMC, TGFB1, SERPINB7, TUB, HLA-A, P3H4, CD2AP, SNX16, TRPC6, AMOTL1, LAMC1, PLA2G4A, SMPDL3B, PTPRO, IGHA1,
LAMB2, HERC3, POLR3D, ENPEP, UBE2Q2, NPNT, SHROOM3, CD68, CDSN, CD59, CFB, PIGN, CR1, ARHGEF2, TBX1, NID1, DGCR6, CABIN1, PLA2G2A, TRIM46, TFDP2, CCL2, C4A, CMIP, TJP1,
CD4, SEBOX, TF, UAP1, TNF, OAT, NAT8, CD8A, ZNF266, CD44, CD5L, SERPINA4, IFNA1, CYCS, LHX1, AKR1B1, PRTN3, APOL1, CERS2, UMOD, TG, HSP90B1, PIP5K1B, TNFRSF12A, NCK1,
LRPAP1, PCNA, HMGA2, CCN2, RND3, TBX20, MUCL1, EBI3, HPSE, HLA-DRB5, KIRREL1, LDLR, HSPG2, ANGPTL4, HLA-DRB4, BHLHE22, ICAM1, C1orf174, ACVR2B, THY1, MKNK1, WT1, TMPRSS13, ARHGAP35, CD19,
DECR1, JAG1, CNTN4, F5, SOD2, CXCL16, CDC27, MBL2, BMPR1B, NBPF1, SPP1, MN1, LACTB, PLA2G10, HP, HPR, CD55, CXCR5, PDGFB, IL27RA, ICAM3, HAVCR1, CCL13, RHD, AFM,
MAP3K7, LCN2, HSP90AA1, LAMP2, SELE, HLA-DPB1, PER3, PTPRC, SLC34A1
